Set: Transport of nucleotide sugars
Species: Homo sapiens
Database: Harmonizome dataset Reactome Pathways
Link: http://www.reactome.org/PathwayBrowser/#/R-HSA-727802
Set type: pathway
Association: protein-pathway associations from curated pathways
Measurement: association by literature curation

Genes (9):
SLC35A1, SLC35A2, SLC35A3, SLC35B2, SLC35B3, SLC35B4, SLC35C1, SLC35D1, SLC35D2
